Organism: Homo sapiens
Source: ChEA3 tissue library, fibroblast
Content: genes co-expressed with the factor in samples of this tissue

Co-expressed genes (300):
WFIKKN2, RPRML, NEUROD4, P2RX2, MMD2, NR5A1, KRT8P38, TBL1YP1, RP11-402P6.9, SSU72P6, IFITM5, MBD3L3, RP11-804H8.5, CHRNA3, RP13-75G22.1, KRT127P, RP11-274M17.1, BTBD6P1, KLHDC8A, RP11-265G8.3, MESTP4, ST13P21, KRT18P47, CHCHD3P1, ABHD17AP9,
ARHGAP36, AC004941.5, RPL7P4, WIZP1, PRAMEF12, RPS2P24, RP11-356M20.1, SALL1P1, CRACDL, SLC35G3, RP11-467L19.11, RPL9P5, RBMXP4, TPT1P3, PPP1R2P6, HEPACAM2, RP4-682E18.1, IGHE, RP4-764D2.1, RPL23AP26, RP11-613G13.1, REM1, HMGB1P16, HNRNPCP10, MTCO1P31,
RP11-718B12.1, DMRTA2, VDAC2P3, EXOC5P1, RP11-58A17.2, H3C9P, GAPDHP76, SFTPA2, RP1-101G11.2, AC025750.5, HES6, AC004938.5, NRAP, GHSR, RPS15AP24, SHISA7, IGBP1P3, RPS4XP18, LHX3, RP11-482L11.1, CELF3, ARL6IP1P2, RPS26P2, SOD1P3, IGFBPL1,
CTB-187L3.1, RP4-575N6.2, ATP5F1BP1, ALOX5, EEF1GP5, KLHL1, LRRC10B, SYT7, PCDHA1, EIF4BP3, GABRD, RP11-244N20.7, DISP3, TTYH2, RP11-544A12.5, UBBP3, RP11-419M24.4, CHCHD3P2, RP11-163G10.2, WWP1P1, C14orf180, MYO7A, MTND5P19, RPL12P40, AC004159.1,
RP11-466F5.9, SLC17A1, AP3B2, EIF4A2P1, SIX6, HNRNPKP5, RP11-174O3.1, HMGB1P26, RP11-64K12.1, EEF1GP8, RPL23AP64, POMC, QRFPR, KRTAP3-2, LRRTM3, RPL7P10, CHGB, TOMM20P4, DRD2, HSPA8P4, CDK5R2, GS1-542M4.3, NEUROG3, HID1, RP11-5A11.1,
RP11-42O15.2, RP11-219G10.1, RP5-837M10.1, NNAT, GSTO3P, TRIM10, C1QL1, GRPEL2P2, KCNK12, ITGA9, GOLGA2P9, RP11-416L21.1, TMEM132E, PA2G4P2, HSPA8P11, TCHH, NTRK1, ZBTB18, RP11-597A11.4, MYCL, RP11-152C15.1, TRIM43B, RP4-595K12.1, NEUROG2, RPL18AP16,
SUDS3P1, CTD-2160D9.1, RP11-8J23.1, RP11-160C18.2, CTD-2013N17.1, CHD5, RP11-286N22.8, RP11-389O22.5, ARHGAP9, FAM222A, TAGLN3, UBE2L4, SPOCK2, RPL12P43, HNRNPA1P66, RAP1AP, PNLIPRP3, ATP1A3, HAPLN4, KLK14, OVOL2, RP11-325O24.2, SHD, CTD-2015B23.2, RP11-215A21.2,
MAPK4, IRX4, RPL7AP73, RP4-791C19.1, PGA5, AC138649.1, MAGEE2, CNIH2, CBX1P2, RP11-483K5.2, NGB, RPS8P3, SLC31A1P1, ACTG1P21, DLL3, CFAP47, KCNH7, PAICSP7, XPOTP1, ATP5PBP6, PPP1R17, SERTAD4BP, KALRN, FTH1P16, SLC18A3,
RP13-228J13.6, PCBP4, HSPA8P20, RP11-69M1.3, RP1-232L24.4, SLC44A3, POTEJ, GADD45G, DHX9P1, CTD-2666L21.3, WNT10A, RPL30P4, RPL7P6, RP5-972B16.2, SSTR2, PBXIP1, RP11-347C18.1, MGAT4A, RTN1, KRT18P46, TBC1D3B, TAC3, MED28P7, GPD1, RPL7P20,
WDFY4, ATP5PBP2, NCS1, INSRR, GKAP1, KRTAP4-4, TNPO1P3, APBA2, ICAM5, USP12PX, LUZP4, RP11-39C10.1, ARPC3P5, GAL3ST3, SLC35E1P1, EEF1DP5, RP11-603B24.2, RPSAP21, TUBB8P9, WASF4P, LGALS7, GLCE, CTBP2P6, RP11-3L10.3, SKAP1,
GMIP, RP11-277B15.1, SEMA5B, LA16C-3G11.7, RPL4P3, RALGDS, REEP1, RP11-324J13.1, GFRA2, CITED1, MST1R, FITM1, TBC1D3F, SERPINI1, RP11-286H14.4, PLA2G12AP1, TSPAN33, RP11-685B14.1, SPMAP2, KRTAP9-3, PIP5K1B, NF1P12, ST13P10, MTRNR2L13, KRTAP9-2,
TSPAN13, AC093162.5, RP11-486E2.1, SEMA6B, ITGA7, ANKRD26P3, RP3-455H14.1, GLP1R, RP11-77K12.5, TMEM63C, UBA52P6, NPM1P8, RP11-347H15.2, KRTAP4-2, ZAP70, IGSF1, HNRNPH1P3, AC006026.9, LYPD8, TNFRSF18, JAKMIP1, LRFN1, CTD-2161E19.1, NECAB3, EEF1A1P33

Transcription factor: INSM1 (INSM transcriptional repressor 1)
